# PMC7311976 F5

Organism: Homo sapiens
Source: Enrichr library PFOCR Pathways 2023
Set type: genes read from a pathway figure of a published paper
Resource: https://pfocr.wikipathways.org/

Genes (14):
- APC (APC regulator of Wnt signaling pathway)
- CYLD (CYLD lysine 63 deubiquitinase)
- LRP5 (LDL receptor related protein 5)
- LRP6 (LDL receptor related protein 6)
- USP14 (ubiquitin specific peptidase 14)
- USP25 (ubiquitin specific peptidase 25)
- USP34 (ubiquitin specific peptidase 34)
- USP4 (ubiquitin specific peptidase 4)
- USP44 (ubiquitin specific peptidase 44)
- USP47 (ubiquitin specific peptidase 47)
- USP51 (ubiquitin specific peptidase 51)
- USP6 (ubiquitin specific peptidase 6)
- USP7 (ubiquitin specific peptidase 7)
- USP9X (ubiquitin specific peptidase 9 X-linked)

Study: PMC7311976
